Organism: Homo sapiens
Source: Alliance of Genome Resources disease annotations
Evidence codes: IAGP association of genotype and phenotype; IEP expression pattern

Associated genes (22):
- PLAU (plasminogen activator, urokinase): marker, IEP PMID:21711960
- CXCL5 (C-X-C motif chemokine ligand 5): marker, IEP PMID:19153309
- SFTPA1 (surfactant protein A1): marker, IEP PMID:17599561
- PDGFB (platelet derived growth factor subunit B): marker, IEP PMID:21255638
- IL13 (interleukin 13): implicated, IAGP PMID:20358028
- IL2 (interleukin 2): marker, IEP PMID:11758471
- CFTR (CF transmembrane conductance regulator): implicated, IAGP PMID:11773581
- LTC4S (leukotriene C4 synthase): implicated, IAGP PMID:17063752
- TLR9 (toll like receptor 9): marker, IEP PMID:18416964; IEP PMID:17283572
- NR3C1 (nuclear receptor subfamily 3 group C member 1): marker, IEP PMID:18396779
- TLR2 (toll like receptor 2): marker, IEP PMID:14743629
- SFTPD (surfactant protein D): marker, IEP PMID:17599561
- TLR4 (toll like receptor 4): marker, IEP PMID:14743629
- LTA (lymphotoxin alpha): implicated, IAGP PMID:11037831
- PLAUR (plasminogen activator, urokinase receptor): marker, IEP PMID:21711960
- IL1B (interleukin 1 beta): marker, IEP PMID:16358839
- CCL4 (C-C motif chemokine ligand 4): marker, IEP PMID:19786211
- CHIA (chitinase acidic): marker, IEP PMID:19379605
- SCGB3A2 (secretoglobin family 3A member 2): marker, IEP PMID:21385388
- MMP9 (matrix metallopeptidase 9): marker, IEP PMID:20392482
- CFB (complement factor B): marker, IEP PMID:14510109
- MUC5B (mucin 5B, oligomeric mucus/gel-forming): marker, IEP PMID:17063754

Further genes annotated to more specific terms (2):
IRAK4, CCL7

Disease: sinusitis
A paranasal sinus disease involving inflammation of the paranasal sinuses resulting from bacterial, fungal, viral infection, allergic or autoimmune issues. Symptoms can include fever, weakness, fatigue, cough and congestion. There may also be mucus drainage in the back of the throat, called postnasal drip.
Identifier: DOID:0050127
Synonyms: Sinusitides
Parent terms: is a paranasal sinus disease; is a Inflammation; is a Respiratory Tract Infections
Child terms with annotated genes: maxillary sinusitis (1); ethmoid sinusitis (1)
